positive regulation of synaptic vesicle endocytosis
Macaca mulatta, Gene Ontology annotations

Any process that activates or increases the frequency, rate or extent of synaptic vesicle endocytosis.

Identifier: GO:1900244
Synonyms: up regulation of synaptic vesicle endocytosis; up-regulation of synaptic vesicle endocytosis; upregulation of synaptic vesicle endocytosis
Parent terms: is a positive regulation of endocytosis; is a regulation of synaptic vesicle endocytosis; is a positive regulation of synaptic vesicle recycling
Regulates: positively regulates synaptic vesicle endocytosis
Aspect: biological process
Evidence codes: IEA electronic annotation

Genes annotated directly (1):
- NLGN1 (neuroligin 1): involved in, IEA
